Organism: Drosophila melanogaster
Source: Alliance of Genome Resources curated wild-type expression

Genes expressed here (2):
- NaCP60E (Na channel protein 60E): (adult stage, immunohistochemistry) PMID:12488978
- Tmc (Transmembrane channel-like): (adult stage, in situ reporter) PMID:27298354

Structure: adult dorsal metathoracic nerve
Thick nerve that carries sensory axons from the haltere anteriorly and medially to the metathoracic neuromere (Power, 1948; Court et al., 2020). Its fibers enter the haltere tract and contribute to the tectulum (Power, 1948).
Identifier: FBbt:00004094
Synonyms: DMetaN; DNv3; haltere nerve; HN; third dorsal nerve
Parent terms: is a metathoracic nerve; part of adult metathoracic segment; part of adult peripheral nervous system
